16651414-Supp2
Homo sapiens, Harmonizome dataset GeneSigDB Published Gene Signatures

Study: PMID:16651414
Link: http://genesigdb.org/genesigdb/signaturedetail.jsp?signatureId=16651414-Supp2
Set type: PubMedID
Association: gene-PubMedID associations by PubMedID of publication reporting gene signature
Measurement: association by data aggregation

Genes (1667):
ETFA, SMDT1, NDUFB1, SSH3, MRPL27, ACTL8, TMEM273, GET1, MRPL42, HMGCS2, NAT1, TMEM205, DFFA, SACK1D, UQCR11, EVI2B, ATP5MJ, TMEM59, SNORD83B, ATP5MC3, SLC15A3, GTF3C2, CTSB, NSA2, LRPPRC,
UCKL1, PRR11, ZNF467, CENPU, LTBP2, NEK9, RALGAPA1, CAMK2N1, MRPL4, FAM234B, GPM6A, HCG11, OAS2, KLHDC3, MIR650, ATAD2, ARL4C, STAU1, MCTS1, SLC22A5, PLA2G7, FBP1, COX7C, PSMD10, POMP,
KPNA2, GID8, TESMIN, CYBB, RET, GRB7, SDHB, GBP1, CD63, SIGMAR1, LOXL4, IFIT2, MKI67, HLA-E, RABEP1, SIGLEC10, FOXA1, CPT1A, TMEM97, ERH, RHBDF2, ITPR3, UTP18, CD2, RAB2A,
SYTL4, RPS12, LSM5, NCAPG2, GDF15, TMEM176A, DKK3, POU2AF1, CMPK2, RAD23A, THBS2, DCUN1D5, SUCLG1, TTC6, KCNMB1, IGHV3-23, NDUFB3, SHFL, MRPL45, RPL31, ADNP, ERGIC3, NDUFAB1, TAPT1, LTBR,
S100A10, CCN5, STRAP, DDX39A, CYB5R1, RUNX3, HTRA1, CDCA3, MS4A1, RPL13, PAPLN, NDUFB6, TATDN1, HERC5, GAMT, COL6A3, ACTN1, IGHV4-34, ITGA11, SNORA75, SLC4A8, SLC7A2, CELSR2, BUB1B, INTS13,
MGST3, SRP14, SARS1, TNFAIP8, ANKRD44, KDM2A, PPP1R3C, TMEM63C, PLPBP, RSL1D1, STAMBPL1, MRPL51, PCNA, CLSTN2, IGLV1-47, RNF19B, PSMB9, HLA-DMA, MCM4, TSLIG3A, NDUFS8, MRPL57, PTPRT, IGHV3-21, SLC25A39,
RACK1, PPP1CA, ELOB, MED1, COX7A2, HSPH1, ZC3HAV1, RPL23, CAPN8, QARS, CA12, SS18L1, RFTN1, PDGFC, CWC15, LATS2, SKIC8, SNHG3, PARP1, ARFGEF3, PSMG1, MFAP5, GAS5, NDUFA11, MCM6,
SASH3, LAMA5, FAM110C, RIMS4, DHX57, MNDA, PLXDC1, CCN1, GBP5, RPS9, MLF2, CCNB2, CD8A, NAPSB, SOCS7, ATF5, ITM2C, FCGR3B, IGLV3-19, DTD2, PTPN6, NR4A1, ROMO1, CYRIB, MARVELD2,
GSS, ASAP1, KRAS, CCL4, EGR3, NME3, KRT15, RNASE1, CNPY2, PSMA4, IL15, ORMDL3, ATP5MK, STAU2, PSMB2, ABLIM3, CD19, ZFAS1, SSRP1, ABCF1, TOMM20, SNORA11, HMGA1, SPIB, GIMAP7,
SAA1, KIAA1143, CNIH4, ATP5ME, LPXN, AFF3, PGR, SCAND1, ELOC, CRYZ, ANAPC16, GPD1L, FARSB, PRC1, TPM1, RWDD1, PLAU, APBB1IP, GTF2H5, ACAP1, EDIL3, LIN7A, TOMM7, CACNA2D2, OTUB1,
TOPBP1, POLR2K, PRR15, RPS4X, YWHAZ, GABBR1, HINT1, DNAJC9, COX6C, NRAS, DNMT1, ADIRF, RPS24, PSMB8, GNAS, COLGALT1, FCRL5, ICAM1, CSF1R, CCL18, ADAMTS15, TTK, UBE2R2, LOXL1, MSRB2,
RPL18A, VPS29, HID1, PECAM1, HDDC2, SDHD, NISCH, LSM7, SLC2A4RG, PPM1G, TRAM1, RUNX1, ANTXR1, DDX52, FNDC3B, CLEC7A, RPS18, SNHG6, DAZAP2, TM9SF3, RHOG, ANXA7, FBN1, HINT2, WDFY1,
ATP2A2, EIF3I, NDUFA12, PRRT3, WNK4, NOL4L, G6PC3, SPG11, CX3CL1, SLC7A8, DEGS2, PDK1, LSM1, CTTN, CSNK1A1, COL5A1, FOXM1, FCHSD2, HNRNPUL1, ADPGK, TRAF4, BST2, CDC20, FLOT2, LCP1,
DERA, MX2, EEF1A1, CST3, LHFPL2, IDO1, NOP10, VSTM2A, IGLC2, SLC7A7, GNG12, SCPEP1, OLFML2A, CCDC80, ARHGAP15, RPL22, ARFIP2, FLRT2, HS6ST3, CLNS1A, MIR1245A, MICOS10, CCN2, CRLF3, BBOX1,
GPRC5A, RPS5, BCAS1, RACGAP1, RUBCNL, DDX17, TNFAIP1, IGKC, PHF11, KAT6B, SP100, SEPHS2, PTTG1, IGKV1D-17, TLR2, LSM12, TMEM50B, AKR7A3, SNAI2, DBI, TRAP1, COX7A2L, PARK7, AXL, CYGB,
ZEB1, SNORD33, PPP6R3, CRIPAK, KRT6A, ANXA5, TM2D3, CD79A, DERL1, RECQL, LONRF2, VCL, SNORA21, P2RY8, TLR10, IER2, GAL, FUNDC2, STK3, LRRC15, TRIM3, MRPS23, PPIC, IQGAP3, DAB2,
PCLAF, INPP5D, ATF3, MCM2, SGK3, BGN, ACOT7, EPB41L4A-AS1, APOBEC3A, PSMB5, TMEM69, DHRS13, KRT6B, FADD, PRPF19, ABCC3, RABAC1, PSMB1, ZG16B, WWP1, NDUFV1, COMMD1, HLA-A, COL15A1, ANLN,
H2AJ, ABCC4, FCER1G, PRKCB, APOL3, EPHB3, EGR2, RPS11, ADAMDEC1, TM7SF3, SPDEF, TAF4, GIMAP4, CD274, NECAB3, TLCD1, CORO1A, PTGER4, FGFR1OP2, NDUFS5, IFT20, ADAMTS12, CHKA, UBA52, TCL1A,
UBE2V1, LSP1, TCEA3, BIRC3, DNAJC12, STUB1, PHB2, SCGB2A1, DCN, HNRNPL, MS4A4A, RPL14, NPC2, CEMIP, EPOP, LBR, PTRHD1, TSC22D3, HIKESHI, ATP5F1C, GRN, DDX47, HNRNPC, JAK3, ANKRD36BP2,
CMSS1, TUBG1, CCL19, IGHV3-20, CTDSP1, LETMD1, TPT1, TBC1D22A, SCGB2A2, RAD9A, FAM174B, MT1P3, BPNT2, COX16, DPYSL3, AKNA, OSGIN2, SRSF11, IMPA1, FARSA, KLHDC7B, MCM7, TCAP, ZBTB4, SNORA69,
ITGAL, AREG, FKBP4, WFS1, PRF1, POLE4, RBMX, CYTIP, HMGB3, KLK6, ATP6V1B2, TFAP2C, KHSRP, NFATC2, DHRS2, TPCN1, SEMA3C, BCAM, FYB2, IL2RB, ATP5PO, ACTA2, IFI16, PLSCR1, SAMD9,
LILRB1, STARD10, SLAMF7, CTSA, HECA, IKZF3, IFITM3, CSF2RB, RIPK2, ERBB4, PIGS, TGFB1I1, KIF2C, ANXA2P2, HUWE1, OAS1, DACH1, FUT8, VMA12, CBX7, RNF139, WAS, AK2, SNORA65, CSMD3,
RASSF2, ADCY9, NFKB2, SLCO2B1, MYBL2, DGKD, PPP1R16B, KANK1, HSPG2, B2M, FBXO6, FDCSP, CDKN2A, SEMA4D, AZIN1, TERF1, BLCAP, FN1, CCR5, RTP4, SNX10, RMDN1, TCEAL4, RPL7, DUSP1,
ACTG2, CCDC69, OST4, ATP6AP1, MRPL41, NDUFAF6, DDIAS, CTSK, GLT8D2, WBP1L, RPS3, ACOX2, LRP8, KCNB1, UBE2T, CD48, FBXO32, SERPINF1, RAPGEFL1, SRP19, NDUFA2, IGHV3-72, SFRP4, C1S, CPNE5,
SPSB3, SURF1, ANGPTL2, RAB22A, KLC1, UBL5, NDUFB9, PRPF6, TRIM22, SRM, CLCF1, NCOA6, DPP3, IGHV3-7, IL16, S100A6, SLC30A8, PLEKHF1, HLA-DPA1, PFDN5, ILF3, SERPING1, CDCA2, JAK2, SNHG12,
SH3BGRL3, RPS29, CMTM7, CHCHD7, PSME3, COX5B, MRPS24, STOML2, TMEM14C, TPI1, ETS1, DOK3, PRDX3, TMEM219, RPS27A, KLK5, RAI14, DDX5, COMMD6, TXNDC5, MED21, PCGF2, PPA2, ARMC1, PRKDC,
BCAT1, BLOC1S2, COX7B, TNFRSF17, XAF1, DCPH1, PCOLCE, TIMM8B, SLA, PREX1, CISD3, KRT5, TMEM134, CD93, RIMS2, IRF7, SYTL5, CAVIN1, RNASE6, CYS1, MYO1G, STK17B, TMC8, MPEG1, DNALI1,
OASL, HLA-DRA, NEDD9, FMOD, RNF181, TCEAL3, SLC25A32, UBE2J1, MYL9, ERLIN2, AGR2, APOBEC3G, BTN3A3, FLNA, NELL1, CPEB2, SCO2, PIK3AP1, RNF213, SMARCE1, ADGRA2, IGLL5, C1orf162, SP140, NAA38,
HLA-DOA, THSD4, RERG, SLAMF6, PRLR, ASH2L, EIF4B, ADD1, CSE1L, JUP, SEL1L3, SLC46A1, CMAS, CANT1, SYNM, SP140L, NUF2, MDH1, RTN2, SLC19A2, NOP16, ATRAID, NLK, TFRC, FAF1,
IGKJ5, CNTNAP2, C1orf116, COPS5, THY1, TRIM29, NLN, DNAJA1, PFN1, RPS27L, DCAF12, LUM, CXCL9, HRCT1, SNORD38A, MAPT, CCNB1, MRPL15, SOSTDC1, COL12A1, UTP23, TSPAN31, SOD1, WIPF1, TOB1,
IGKV3-20, RPL29, MIR155, PSAP, SLAMF8, NLRC3, MRPS18C, GNG10, NMI, CD52, IFITM1, FSTL1, NDUFA7, RNU7-1, ANTXR2, SLC6A14, IFI35, OAS3, TYROBP, PGRMC2, PHB1, BRF2, TAPBPL, OLFML2B, CPNE1,
MCOLN2, H2AX, NPDC1, IGLV7-43, DIMT1, TFF1, GATA3, CHCHD1, ZWINT, VBP1, FAU, WARS1, ST8SIA6, RPS14, CXCL10, MAFF, INTS8, REXO2, AGR3, PSMA3, APOL1, AIM2, TRIP13, TRGC2, CEP126,
VIM, TRBC2, CIRBP, RECK, KRT14, ARHGAP25, CD59, EPSTI1, ECHDC3, PRKD2, APOE, AGL, VSIG4, TMEM65, SYNRG, AMOTL2, SPATA20, LYZ, ELAPOR1, LRRC42, RPS28, RPL24, MMP9, RUMY3, FOXP1,
NOLC1, RAD21, IGHA1, CDH11, TOP2A, IGHV1-2, IFIT1, NCAPD2, RPL18, PPFIA1, NME1-NME2, SPAG5, FMO2, IL15RA, NDFIP1, IL7R, SSH2, PARP9, OLFML3, BLTP2, H2AZ2, COX4I1, PANK3, SERINC3, EGR1,
GGH, ATP5MG, MAF, ANXA1, S100A13, COL11A1, PLAC8, ZC3H12D, CHAD, CXCL13, CREB3L4, VAV3, ZNF703, ANKRD13D, TIMCC, RRM2, RAI2, IGLJ3, HLA-DMB, BIRC5, RUVBL1, SNORD36A, BIN1, CD4, MXRA8,
NOP2, CXCL12, CDK1, ENY2, EIF3E, SYNCRIP, NSD3, UBE2V2, CMBL, IRF1, IGHV1-69, CALHM6, LGALS9, PALLD, UBA7, EEF1B2P3, ANKRD36B, SNHG7, STK32B, SNRPC, PTDSS1, TAPBP, DDX27, CPSF3, NELFCD,
MTDH, LAIR1, GAB2, TPD52, SPCS1, LAPTM5, PHYH, ACACA, REEP6, CCDC142, CD38, THBS1, IRF4, IMPDH2, HLA-B, POSTN, RSF1, CDC42SE2, MRPL13, FAAH, IGFBP7, VIRMA, FAM91A1, FRMD6, SAR1B,
FAP, FAM174A, FBLN1, FSIP1, IGKV1-13, TMBIM6, CCL5, ELAVL2, MCM3, SNORD68, IL32, TXNDC17, SLC16A6, PIGT, IRF3, C1QA, POLR1E, ICAM2, RPL4, NACA, MLLT6, COL1A2, TMED8, RPL7AP6, NKAIN1,
EIF3G, ISG15, MTFR1, EMC2, PIK3CD, CD37, BBS1, GVINP1, SEMA3F, UQCRB, FAM20A, OSBPL2, FZD1, RPL35, BANK1, WDFY4, IGHM, RPS10, SPOCK2, SMARCC1, ZNFX1, ACAA1, IDI1, RAC2, ERBB2,
C5orf24, TPM2, NUDT4, FITM2, UVSSA, JPT1, LY9, ACAT1, NME2, RPL6, C1QB, M6PR, MRFAP1L1, FPR3, RARRES2, TSPAN13, RSU1, DUSP14, PDGFRB, FCGR2C, EEF1A2, COPS9, IKZF1, ZBED2, CDKAL1,
CRISPLD2, PPDPF, SLC39A9, TCEA1, FBLIM1, RNF103, DNM1L, RPS25, CYP4Z1, LAMP3, ISLR, LAMTOR5, CPVL, HLA-J, PMP22, PNOC, CD83, JUN, ANKRD30A, EML4, ATP5F1E, MTERF3, IGFBP4, IGHV3-30, NHERF1,
ATP6V1C1, HCP5, RPA3, DTX3L, GBP4, LOX, DNAJC7, TGFBR2, SNHG8, HCLS1, TMBIM1, POLD4, KIFC1, AR, NCF1, REEP5, GHITM, C1QC, COL8A1, FAM241A, BAG6, BCL11B, SAMHD1, INHBA, CXCL11,
APOC1, ARHGAP45, MED24, RPS6, FOSB, TIMP3, ZCCHC7, RPL36, ADAM17, SEC14L2, SNHG32, IL27RA, P4HTM, PARP12, ZNF706, IRF9, DYNLL1, XBP1, PSMD3, STAT3, PSMB6, SNORD34, RASSF5, ORMDL2, MYL6,
USP18, GSTO1, ANXA8, UXT, UBE2N, PITPNM1, PGAP3, EGFR, ESR1, CWC25, ZNF512B, PIM2, AIF1, F13A1, EFR3A, EIF2AK2, RARA, NADSYN1, CACNB1, CSNK2B, CTSL, SULF1, RAB26, PPA1, IFI6,
CASP1, IFI44, WIPF2, MMP12, SNORD83A, ARPC5, SEC22C, CKS2, PLEK, KLK10, FGD2, PDCD6IP, ATP5PB, ESD, POLDIP2, DCXR, PIP4K2B, HLA-G, PVALB, GNPTAB, GPNMB, EDNRA, CRTAP, IFITM2, CAPN13,
RPL11, EMB, COTL1, TSNAX, ABAT, IGLL3P, SNORD60, ABHD14B, LURAP1L, SPAG1, DCTN2, RPL37A, NDC1, UBE2C, TBC1D9, PPP1R18, OPTN, TMEM176B, SFRP2, SNORD35A, TACC3, CXCL2, ICAM3, HLA-DRB1, TFF3,
TMEM9, TPM3, MOAP1, CYP4Z2P, RBM6, RPS23, CD72, PTGDS, SCUBE2, CDK12, CDK2AP2, ITGBL1, RPS15A, ZC3H10, GFRA1, NENF, SAP18, SPOCK1, TBC1D10C, DDX60, HNRNPDL, PTPRCAP, ALOX5AP, GNLY, ADAM19,
ADAR, AGTPBP1, FTLP3, CMTM3, MMP1, IGHV3-9, PURA, GNL3, ABCC11, CARM1, TBC1D3P2, DALRD3, IL1R1, HEBP2, POLR2I, RPS21, KPNB1, PDGFRA, KCTD6, TIMP2, RNASEH2A, FOS, NDUFB11, SCGB1D2, IGHGP,
MSRB1, SLPI, NDUFA9, RBM5, PTCHD1, RGS2, KLF6, SELL, BRD2, RPLP0, ADIPOR2, E2F2, GATD3, CCNE2, CCL2, MAP4K1, SLC7A5, KRT8, SSR1, PPM1K, NUP62, CYP2B6, SP110, DPT, UBE2L6,
INTS4, TAGAP, CYBA, ANXA9, IRF8, CCL13, MAGED2, ETV6, EBPL, FYB1, UBE2D3, GPSM2, RAB1B, PEDS1, PIGP, DOCK8, TNFRSF1B, TMEM70, RELB, CD53, GALNT6, SERPINB9, ADCY1, PLEKHF2, FGL2,
AURKA, ATP5F1D, ITK, EZH2, AHSA1, PIP, MSMB, H2AZ1, PSMA6, RPL35A, HLA-DQB1, VKORC1, RASSF4, NPR2, IGLV3-10, CCNE1, ARFGEF2, TPRG1, TK1, UQCRC2, LMNA, STAT2, HNRNPA3, IAH1, NAT10,
TENM4, METTL9, MRPS35, TCEAL1, MRFAP1, ZFP36, RPS7, CORO1B, CHCHD2, PTOV1, BTN3A1, GLRX3, CCDC74A, KLK7, ANXA2, IL2RG, AEBP2, ZNF652, IGKV4-1, SNORD54, IGLV3-25, NOSTRIN, HLA-C, CD5, FNDC1,
RGCC, HYPK, PAX5, TPX2, NID2, CHMP4B, MORF4L2, OS9, LYPLA1, SRSF8, ZEB2, JCHAIN, OSBPL1A, KLRB1, YWHAQ, ROGDI, MYADM, GAPDHP73, PAK1, IMMT, SRSF1, PSMA2, TRMT10B, BAG4, GJB2,
UBE2B, MS4A6A, LASP1, ECT2, WBP11, LGMN, SNORA70, ARHGAP9, MTHFD2, GZMB, KRT18, RPL30, CXXC5, C1QBP, ZBTB10, COL10A1, RBIS, CFB, EBAG9, DCAF13, ARPC5L, FBXL20, DCAF16, DYNLT1, MRC2,
FXYD6, SNORD58A, TNIP1, HLA-DPB1, NHP2, MROH1, RIN2, VAPB, PARP14, FBXL7, SRGN, MXRA5, DPM1, LY75, RPS15, LAMB2, SLIRP, SMCO4, CASC3, BTK, SF3B5, SNRPA, SLC35F2, TOMM5, NLRC5,
IGHV4-61, C11orf24, TCF19, RPIA, YTHDF3, LRBA, P2RY10, MYD88, METRN, LTB, PBK, TM4SF1, GINS1, BTF3, CD3D, GPR18, MLKL, IL10RA, RPL3, FBXL14, CCNB1IP1, EVL, SRCIN1, IRS1, SLC2A10,
SLC25A3, DYNLRB1, ERAL1, HLA-DQA2, FBLN5, NUFIP2, TENT5C, TXN, COL3A1, NID1, CAPZA1, LCK, TAGLN, CBFA2T3, SKP1, ATP8B1, NCOA2, YTHDF1, ALYREF, RNF130, TMEM14B, CCND1, SPON1, RPL9P7, CTPS1,
TRAF3IP3, VCAN, IFI44L, CLEC4A, FASN, TAP1, ITGAM, RUNX2, YPEL3, GPX4, EFEMP2, RBM4, PXDC1, MEMO1, FCRL3, TSPAN1, SRPX, ARFGEF1, FYN, ITGB5, ELOVL2, RASGRP1, RIGI, EFHD2, MTERF2,
PTPN2, REEP1, RPS3A, IGKV1-37, CTSC, TNFAIP3, GBP2, IFIH1, TOP6BL, BBOF1, TUBB6, PARVG, DDX11, SNORA3A, NDUFA1, MMP2, FEN1, CD84, MLPH, C17orf58, MX1, DSE, FANCI, RSAD2, FAM222B,
DDHD2, RPS13, MSL1, RPL22L1, TMBIM4, MRPL14, RPL15, SPARC, RAB11FIP1, ARHGAP23, LY6E, CAD, MRPL37, IFIT3, COPZ1, DENND3, C3AR1, SNRPD2, MZF1, C1R, NDUFA6, AATF, STAT1, ATP5PF, APOL6,
CEACAM5, EMP3, DRAM1, LAP3, NBN, SIDT1, IARS1, UBAP2, SPOPL, SAV1, CCL8, FGD3, EVI2A, CXCR6, PSMB3, PRRX1, SELENOW, FAM193B, GAPDH, CCR1, PEX5, SEC11A, PLPP5, SNORA31, FERMT2,
ARHGAP30, BTN3A2, RPL13A, DTL, PRRC2A, IRAG2, RFFL, CDK17, IFIT5, CAMLG, ZNF580, RPS17, CCT7, KCNJ3, TRIM14, MBD6, PDHB, ATOSA, ITGB2, ADAM12, FLI1, GREM1, SNORA7A, NPEPPS, COPS7A,
FILIP1L, ADA2, MIR106B, RAB3D, ENPP2, AHNAK, GREB1, INPP4B, EFTUD2, TBCA, LCP2, SRSF5, RPL19, RPS20, HCK, SELENOH, LFNG, ATP5IF1, ADAMTS2, FDX1, ZFP64, ASPN, FBRSL1, CLCN3, RBX1,
TYMP, TNFSF13B, RPL5, RPL10A, TAF2, NUDCD1, STAP1, SUB1, MSRB3, RCSD1, RAE1, TFCP2L1, TIMM10, KDM4B, CD74, LRATD2, CD163, CTSS, CPNE3, PTAFR, POLR2E, ADK, ATP9A, UQCRQ, VAMP8,
MDN1, KMT5B, PTPRC, LAMB1, UBR5, HLA-F, C3, RAB27B, NUSAP1, TACC1, RAB5B, CTHRC1, SMC4, SEPTIN6, ACADSB, IFI27, ISG20, CBX2, DEPP1, MIEN1, TAP2, EHMT2, RPL27, NDUFB8, CELF2,
CDC7, IL17RD, RPS27, ERGIC2, GOLT1B, NDUFB10, TYMS, MELK, SMARCA4, BCL2A1, CENPF, COXFA4, CHERP, ALOX5, PHF20L1, HEG1, SAMD9L, GM2A, COL1A1, GASK1B, COL5A2, SYTL2, WASHC5, HERC6, UHRF1,
LRP6, PLA2G2D, ATP5MC2, LRRC14B, RGL2, AEBP1, NBEAL1, RPL34, ASPM, KIAA0232, GART, SNORA64, LAX1, CD14, PARVA, CTSH, JUNB
